microRNA set: Neuroblastoma
Species: Homo sapiens
Database: miEAA, HMDD precursor

microRNAs (92):
hsa-mir-30a, hsa-mir-27b, hsa-mir-595, hsa-mir-138-1, hsa-mir-106b, hsa-mir-424, hsa-mir-146b, hsa-mir-130a, hsa-mir-504, hsa-mir-92a-2, hsa-mir-10a, hsa-mir-152, hsa-mir-181c, hsa-mir-10b, hsa-mir-4487, hsa-mir-1303, hsa-mir-18a, hsa-mir-370, hsa-mir-19b-1, hsa-mir-451a, hsa-mir-190a, hsa-mir-432, hsa-mir-138-2, hsa-mir-363, hsa-mir-125b-1,
hsa-mir-659, hsa-mir-21, hsa-mir-128-2, hsa-mir-9-2, hsa-mir-15a, hsa-mir-337, hsa-mir-34a, hsa-mir-663a, hsa-mir-20a, hsa-mir-124-3, hsa-mir-106a, hsa-mir-410, hsa-mir-92b, hsa-mir-222, hsa-mir-375, hsa-mir-362, hsa-mir-496, hsa-mir-124-1, hsa-mir-9-1, hsa-mir-99a, hsa-mir-221, hsa-mir-132, hsa-mir-885, hsa-mir-192, hsa-mir-572,
hsa-mir-34b, hsa-mir-124-2, hsa-mir-421, hsa-mir-128-1, hsa-mir-9-3, hsa-mir-200a, hsa-mir-7-1, hsa-mir-338, hsa-mir-25, hsa-mir-628, hsa-mir-181a-2, hsa-mir-487b, hsa-mir-204, hsa-mir-212, hsa-mir-558, hsa-mir-340, hsa-mir-182, hsa-let-7b, hsa-mir-497, hsa-mir-92a-1, hsa-mir-17, hsa-mir-183, hsa-mir-93, hsa-mir-205, hsa-mir-210,
hsa-mir-675, hsa-mir-29a, hsa-mir-143, hsa-mir-203a, hsa-mir-1246, hsa-mir-542, hsa-mir-19a, hsa-mir-141, hsa-mir-380, hsa-mir-339, hsa-mir-190b, hsa-mir-7-2, hsa-mir-34c, hsa-mir-145, hsa-mir-137, hsa-mir-335, hsa-mir-147b
